Organism: Homo sapiens
Source: TFLink, small- and large-scale evidence

Targets (1):
TP53

Transcription factor: MDM4 (MDM4 regulator of p53)
